# B cell, Malignant pleural effusion

Organism: Homo sapiens
Source: CellMarker 2.0
Tissue: Malignant pleural effusion
Condition: normal

Marker genes (5):
- CD79A (CD79a molecule): experiment (PMID 34795282)
- IGHM (immunoglobulin heavy constant mu): experiment (PMID 34795282)
- CD79B (CD79b molecule): experiment (PMID 34795282)
- MS4A1 (membrane spanning 4-domains A1): experiment (PMID 34795282)
- IGHD (immunoglobulin heavy constant delta): experiment (PMID 34795282)

Cell Ontology: CL:0000236
Papers: Single-cell analysis of diverse immune phenotypes in malignant pleural effusion. Nature communications 2021 (PMID 34795282)
